Organism: Mus musculus
Source: miEAA, NPInter mature

microRNAs (7):
- mmu-miR-101a-3p
- mmu-miR-181a-5p
- mmu-miR-181b-5p
- mmu-miR-181c-5p
- mmu-miR-181d-5p
- mmu-miR-1969
- mmu-miR-421-3p

microRNA set: Ado
